# LINC02684

Organism: Homo sapiens
Source: Enrichr library lncHUB lncRNA Co-Expression
Set type: genes whose expression correlates most with the named gene across public RNA-seq samples
Resource: https://amp.pharm.mssm.edu/lnchub/

Genes (100):
TRPC4AP USP17L19 PBX3 DEFB113 MEGF9 SNX19 GSS USP17L22 CCND1 SLC48A1 TSKU KRTAP10-9 GCLM ELOA3DP IFNA4 C16orf89 OR14J1 USP17L27 DRC11L AFF1 OR5AR1 USP17L21 CYP4F11 RAP1GAP OR5W2
PHF20 USP17L23 OR1S2 OR10C1 USP17L18 FAM167A SLC47A2 NQO1 OR5H14 GOLGA6L6 DMRT3 SRXN1 DYNLRB1 OR2F2 OR52M1 MMP24OS BECN2 OR2AJ1 COX6C TALDO1 OR10AG1 OR5A2 CYP1A1 OR6K6 USP17L28
SLC4A10 AAR2 IVD PIGU MRGPRG MOCS3 OR8U3 USP17L24 USP17L12 USP17L10 UQCC1 OR6F1 APLP2 NCOA6 USP17L26 OSGIN1 KCNB1 CCR3 USP17L5 OR8B12 EIF6 ERGIC3 OR51M1 TAS2R16 USP17L30
PEDS1-UBE2V1 GOLGA6L22 MMACHC DIO1 USP17L29 OR13C8 USP17L17 CEP250 USP17L13 CIMAP1A PRDX1 HHIPL2 USP17L25 USP17L20 USP17L15 DEFB136 USP17L11 LITAFD CDCP2 UBE2V1 PTPN1 OR1S1 CCT8L2 IQCF2 OR4X1
